Organism: Homo sapiens
Source: Enrichr library Rare Diseases GeneRIF ARCHS4 Predictions
Set type: genes associated with a disease
Resource: https://www.ncbi.nlm.nih.gov/gene/about-generif

Genes (200):
STMN1, RPH3A, ATP6V1G2, DNM1, PRNP, FAT2, BMERB1, DLX1, EPHA5, KCNQ2, SNCB, DLX2, GAD2, CACNG3, CTNNA2, TUBB2B, RAB6A, CLASP2, FXYD6, NSG2, CLIP3, REEP1, FAIM2, KIFAP3, CHRM1,
PREPL, KCNJ9, WDR47, KIF3C, TAGLN3, PTPN5, DSC3, PNMA2, CAMK2B, KIF5A, NAPB, ENO2, PRRT2, KLC1, HSDL1, SLC17A7, NPTXR, CADM1, CREG2, SERPINB13, SNAP91, RAB6B, TMOD2, PNMA8B, TSC22D1,
DLG2, PNMA8A, CALM1, TERF2IP, PJA1, TRIM29, PNMA1, PNMA3, APBB1, NRXN3, MARCHF6, DPYSL5, DLX6, MAP2, SLC12A5, SYT11, USP11, TSPAN7, ATP2B3, GABRA2, TCEAL7, LL0XNC01-16G2.1, B4GAT1, SP9, CHN1,
INA, DNM3, RTN3, ACTL6B, ST8SIA5, FNBP1L, CDK5R1, RAB3A, CADM3, APBA1, SLC32A1, ATP2B2, ARHGEF4, DSG3, VAMP2, MAPK10, BEX1, KCNC2, GAD1, RIMS3, PHYHIP, TMEM59L, DNAJC6, PPP2R2C, SLC16A14,
SLC6A1, MAPRE3, SCN2B, PCSK1N, NREP, CERS3, RTN1, TPPP, NCDN, BLCAP, ITFG1, HPCA, RP11-17M15.2, FAM163B, FEZ1, TUBB4A, NOS1AP, PDZRN4, DIRAS2, RAB2A, PSD, RCAN2, NOL4, FBXL16, TCF4,
GDAP1, GNG2, SYT1, ATP6V0A1, GJB6, SLC9A6, NECTIN1, YWHAQ, CPLX2, SGIP1, KCNJ4, TTC9B, CEND1, SCN2A, PRKAR1B, ATAT1, GSTA4, TMEM130, STXBP1, HSF2, ZNF804B, SLC6A17, WASF1, CRMP1, JPT1,
DLX5, GRIN1, GRIA2, NAP1L5, SULT4A1, OLFM1, BRINP2, PRKCZ, CLCA2, NGRN, SERINC1, C18orf32, TUBB2BP1, VSTM2A, MAST1, ATL1, SYP, SNAP25, PACSIN1, MRFAP1L1, PFN2, DSC1, HPCAL4, CAMK2A, SYN2,
PERP, CCK, RUNDC3A, SOX11, VSNL1, MPPED1, LY6H, PHF24, MLLT11, KLHL7, SYN1, ATP6V0E2, RUSC2, SV2B, SVOP, BSN, NDRG4, TUBA1A, ATP1A3, DLGAP1, GNAO1, JAKMIP2, MOAP1, NAP1L3, TUBB2A

Gene list: Split hand/foot malformation X-linked
